Organism: Homo sapiens
Source: Human Reference Atlas ASCT+B tables
Organ: bonemarrow pelvis
References: DOI: 10.1111/bjh.14467

Gene markers (3):
GZMB, JCHAIN, SERPINF1

Protein markers (10):
AXL+, CD11c-/+, CD123+, CD14-, CD16-, CD19-, CD3-, CD56-, HLA-DR+, Siglec6+

Cell type: Plasmacytoid Dendritic Cell (pDC), bonemarrow pelvis
Located in: Bone marrow
